Organism: Caenorhabditis elegans
Source: Gene Ontology annotations
Aspect: molecular function
Evidence codes: IBA biological aspect of ancestor; IEA electronic annotation

Genes annotated directly (1):
- F48E8.3: enables, IEA; IBA

GO term: fumarate reductase (NADH) activity
Catalysis of the reaction: NAD+ + succinate = fumarate + H+ + NADH.
Identifier: GO:0016156
Parent terms: is a succinate dehydrogenase activity; is a oxidoreductase activity, acting on the CH-CH group of donors, NAD or NADP as acceptor
